# epithelial to mesenchymal transition

Organism: Canis lupus familiaris
Source: Gene Ontology annotations
Aspect: biological process
Evidence codes: IBA biological aspect of ancestor; IEA electronic annotation; ISS sequence or structural similarity

A transition where an epithelial cell loses apical/basolateral polarity, severs intercellular adhesive junctions, degrades basement membrane components and becomes a migratory mesenchymal cell.

Genes annotated directly (4):
- TGFB1 (transforming growth factor beta 1): involved in, IEA; ISS
- AKNA (AT-hook transcription factor): involved in, IBA; IEA
- TGFBR3 (transforming growth factor beta receptor 3): involved in, IBA; IEA
- SOX9 (SRY-box transcription factor 9): involved in, ISS

Genes annotated directly: involved in, IEA (19):
- CUL7 (cullin 7)
- DDX17 (DEAD-box helicase 17)
- TGFB2 (transforming growth factor beta 2)
- SP6 (Sp6 transcription factor)
- HIF1A (hypoxia inducible factor 1 subunit alpha)
- NOG (noggin)
- DDX5 (DEAD-box helicase 5)
- MSX1 (msh homeobox 1)
- WNT5A (Wnt family member 5A)
- TRIM28 (tripartite motif containing 28)
- SNAI2 (snail family transcriptional repressor 2)
- TGFBR2 (transforming growth factor beta receptor 2)
- SACK1D (scaffolding CK1 anchoring protein D)
- GSK3B (glycogen synthase kinase 3 beta)
- SMAD4 (SMAD family member 4)
- SLC39A6 (solute carrier family 39 member 6)
- NOTCH1 (notch receptor 1)
- SLC39A10 (solute carrier family 39 member 10)
- SNAI1 (snail family transcriptional repressor 1)

Further genes annotated to more specific terms (14):
EDNRA HEYL KBTBD8 PEF1 HEY2 TCOF1 CHRD LRP6 ENG NOLC1 HAS2 GSC TASOR EDN1

Identifier: GO:0001837
Synonyms: EMT; epithelial-mesenchymal transition; mesenchymal cell differentiation from epithelial cell
Parent terms: is a mesenchymal cell differentiation
Child terms with annotated genes: neural crest formation (10); cardiac epithelial to mesenchymal transition (9); mesodermal to mesenchymal transition involved in gastrulation (1)
